# PYRONIN Y

Organism: Homo sapiens
Source: DGIdb

Targets (18):
- GLP1R (glucagon like peptide 1 receptor): DTC
- POLI (DNA polymerase iota): DTC
- CBX1 (chromobox 1): DTC
- BAZ2B (bromodomain adjacent to zinc finger domain 2B): DTC
- IDH1 (isocitrate dehydrogenase (NADP(+)) 1): DTC
- APOBEC3F (apolipoprotein B mRNA editing enzyme catalytic subunit 3F): DTC
- WRN (WRN RecQ like helicase): DTC
- POLH (DNA polymerase eta): DTC
- ATXN2 (ataxin 2): DTC
- TSG101 (tumor susceptibility 101): DTC
- APEX1 (apurinic/apyrimidinic endodeoxyribonuclease 1): DTC
- APAF1 (apoptotic peptidase activating factor 1): DTC
- APOBEC3G (apolipoprotein B mRNA editing enzyme catalytic subunit 3G): DTC
- PLK1 (polo like kinase 1): DTC
- FEN1 (flap structure-specific endonuclease 1): DTC
- USP1 (ubiquitin specific peptidase 1): DTC
- POLK (DNA polymerase kappa): DTC
- EHMT2 (euchromatic histone lysine methyltransferase 2): DTC
